intracellular signaling cassette
Danio rerio, Gene Ontology annotations

An intracellular signaling module that is part of larger signaling pathways that can be initiated either intracellularly or by cell surface receptors. Intracellular signaling cassettes are discrete signaling units that are often shared by multiple signaling pathways.

Identifier: GO:0141124
Synonyms: intracellular signaling cascade; intracellular signaling module
Parent terms: is a intracellular signal transduction
Child terms with annotated genes: MAPK cascade (65); canonical NF-kappaB signal transduction (3); small GTPase-mediated signal transduction (117); calcium-mediated signaling (66); nitric oxide-cGMP-mediated signaling (1); non-canonical NF-kappaB signal transduction (4); phosphatidylinositol 3-kinase/protein kinase B signal transduction (14); SMAD protein signal transduction (7); integrated stress response signaling (4); cAMP/PKA signal transduction (4)
Aspect: biological process
Evidence codes: IEA electronic annotation

Genes annotated directly (1):
- traf6 (TNF receptor-associated factor 6): involved in, IEA

Further genes annotated to more specific terms (277):
si:dkey-17m8.1, p2ry11, map3k1, map3k3, nos1, arhgap33, si:ch211-1i11.3, smpd2a, itpr2, nradd, rap1b, smad10a, rab9b, rapgefl1, ccdc88c, rhoab, ppp3ccb, map4k3b, ccr12b.2, map3k2, mapk9, arhgap27, pkd2, ppp1r9ala, dock8,
wtip, akap12a, tsc2, casq1a, sh3rf1, ackr4a, smad4a, myo9bl, arhgap32b, nfatc2a, ackr3a, rapgef4a, rgl2, dock3, arhgap30, tab1, selenon, nkiras2, si:dkey-28b4.8, taok1a, cdc42ep1b, mapk8b, bcl2l10, cxcr3.3, rcan2,
arhgef18b, map3k10, rxfp3.3a1, phactr4b, map3k7, map2k4b, ryr3, map2k6, rap1ab, kras, ppp3ca, dock9b, lrrk1, cxcr3.1, rab4b, pik3cg, si:cabz01093077.1, mcu, smad2, rapgef5b, si:dkey-8e10.3, mapk14b, mtmr8, tiam2a, itpr1b,
rapgef2a, smad9, ppp3r1a, mink1, dock11, ryr2a, rapgef2b, tgfb1b, taok2a, rasgrp2, rap2aa, mapk14a, ralgdsa, map3k14b, sh2d3a, map3k12, itpr1a, si:ch211-171h4.3, mcoln3a, kndc1, akap12b, rasl12, dock4b, map2k4a, mapk12a,
pbk, mapk8ip1b, rpap2, si:zfos-2326c3.2, ryr2b, tlr8b, ccr9a, cdk21, gna12b, atf4a, tiam1b, map3k9, si:ch1073-13h15.3, dock6, raf1a, rxfp3.2a, ripk3, mfhas1, arhgap31, trpm2, irs1, impact, pik3ca, dok3, nyap2b,
casq1b, map3k5, arhgap5, mapk15, plce1, ccr12a, eps8l3b, oma1, mapk8ip1a, rasgef1ba, rap2ab, ngfra, arhgap12a, smad5, nfatc2b, mapk8ip2, sos1, rasgrf1, map3k15, ccr2, nkiras1, dock7, si:rp71-17i16.5, rasgrp4, mapk8ip3,
ralgps2, lrrk2, rock1, smad6a, ccr9b, tnika, braf, pea15, desma, si:ch211-207g17.3, pik3cb, bcar3, mapk13, si:ch211-210p4.6, spag9b, itpr3, samd14, rgl3a, rabif, grik2, phactr4a, shtn1, arhgef28a, ccr6a, mapk3,
nisch, arhgap32a, gdi1, mapk7, gfra1a, mcoln3b, sh2d3ca, ralgps1, ryr1a, dock4a, dock1, map4k1, nfam1, mapk10, nlk2, dock2, crema, dock10, map3k4, rasgef1bb, rxfp3.3a3, ccr6b, ppp1r9a, si:ch73-335l21.1, rerg,
creb1b, nyap2a, ackr4b, cdc42ep4b, eps8l3a, tiam2b, rhoac, ppp3cca, rock2b, rab4a, rgl3b, irs4b, dapk1, xcr1b.3, ikbkg, ralgdsb, rock2a, map4k3a, gdnfa, zgc:112334, rapgef1b, sos2, ppp3cb, rapgef6, irs2b,
nras, map3k22, rab21, itgb1a, cdc42ep5, eps8l1b, ppp1r9ba, map3k21, rasgrf2b, rasgrf2a, zmp:0000001200, map4k5, ppp1r9alb, cxcr3.2, tiam1a, rela, rxfp3.3a2, ncalda, ryr1b, rapgef3, arhgap15, dok1a, ksr1a, ncaldb, dok2,
arhgap35b, rhoga, rapgef5a, akap13b, ralgapa2, map3k14a, smad1, arhgap35a, rapgef1a, rcan1b, tmem161b, ksr2, diras2, myo16, map3k13, irs4a, mcoln1a, mrasb, xcr1a.1, cxcr2, raf1b, map3k20a, ctnnal1, rgl1, spag9a,
diras1b, camkk1a
